# HP_RECURRENT_UPPER_AND_LOWER_RESPIRATORY_TRACT_INFECTIONS

Organism: Homo sapiens
Source: MSigDB 2026.2.Hs, Human Phenotype Ontology

Recurrent upper and lower respiratory tract infections. Increased susceptibility to upper and lower respiratory tract infections as manifested by recurrent episodes of upper and lower respiratory tract infections. []

Members (13):
AICDA, DCLRE1C, GLI3, MDFIC, MGAT2, RAG1, RAG2, SCNN1A, SCNN1B, SCNN1G, UNG, USP9X, ZAP70

Exact source: HP:0200117
